Organism: Mus musculus
Source: CellMarker 2.0
Tissue: Liver
Condition: Liver metastasis

Marker genes (2):
- Zbtb46 (zinc finger and BTB domain containing 46): experiment (PMID 33398162)
- Itgax (integrin alpha X): experiment (PMID 33398162)

Cell type: Conventional dendritic cell, Liver, Liver metastasis
Cell Ontology: CL:0000990
Papers: Liver metastasis restrains immunotherapy efficacy via macrophage-mediated T cell elimination. Nature medicine 2021 (PMID 33398162)
